Mitochondrial Diseases
Homo sapiens, Harmonizome dataset CTD Gene-Disease Associations

Link: http://ctdbase.org/detail.go?type=disease&acc=MESH:D028361
Set type: disease
Association: gene-disease associations by manual literature curation
Measurement: association by literature curation

Genes (1130):
SCO1, SOD2, FOXRED1, MGME1, MPV17, NOS2, POLG, RRM2B, NOL3, NUBPL, CASP3, CAT, BCL2, CASP9, JUN, TNF, PTGS2, HSPB1, GSR, IL1B, HMOX1, MAPK3, DDIT3, MYC, MAPK1,
BAX, IL6, RELA, IFNG, AKT1, FAS, EDN1, CCL2, NFKBIA, MT-CO1, NOS3, LEP, HMGCS2, SOD1, PPARA, CPT1A, MMP2, ABCB1, UCP2, CDKN1A, CYCS, FOS, SERPINE1, FASN, LPL,
MMP9, ALB, ACTA2, TGFB1, EGFR, TRIB3, VEGFA, G6PC1, CCND1, PCNA, GCLC, CXCL8, EGR1, ATP2A2, STAT3, HSD17B4, NFKB1, SLC25A20, TIMP1, PPARG, SCD, BCL2L1, PPP1R15A, GPX3, ICAM1,
HSPA5, SLC2A1, EIF4EBP1, VCAM1, TP53, VIM, GPX1, HIF1A, SREBF1, CD44, CASP8, SQSTM1, STAR, CYP1A1, SPP1, IGF1, IL10, AGT, ACACA, SLC22A5, FN1, ATF3, MAPK8, CD36, PARP1,
G6PD, BAD, MMP13, APOE, INS, CEBPB, GSK3B, PPARGC1A, FABP4, TFAM, RPS6KB1, MPO, PLA2G2A, TNFSF10, CDH1, RAMP1, GSTP1, CALR, GFAP, BNIP3, LDHA, CASP6, TIMP3, CCNA2, APEX1,
CCNB1, GCLM, COL1A1, ABCC2, ACSL1, IRS1, MAPK14, FSHB, NGF, UCP3, MMP1, BDNF, TNNI3, KLF4, NQO1, ECHS1, ACADSB, NUPR1, CITED2, PCK1, CLU, IL1A, FASLG, XBP1, ECI1,
IL2, GPX4, CYB5A, XIAP, ALDH1A1, DUSP1, UQCRC2, ALAD, TIMP2, ABCG2, CASP7, CDK4, CTSD, HSPA1A, HSP90AA1, GADD45G, MT-CO2, CP, CDKN1B, CYP2E1, CCNE1, IL4, NFE2L2, STC2, TK2,
COX5A, HMGCR, TXNRD1, ANXA2, IVNS1ABP, CYBA, ADM, SLC30A1, HADH, ANXA5, TNFRSF1A, APOB, CDC42, VDAC1, NPPB, CYP1B1, TXN, ASNS, ATP5F1C, UQCRB, TXNIP, LMCD1, CCN2, CCND3, ABCC1,
GAPDH, COL3A1, MFN1, SLC2A4, ACADVL, HSD3B2, XDH, FOXO1, HBB, HRAS, TFRC, CCND2, NOX4, SP1, LEPR, ACADM, MDM2, BIRC5, CD14, DDIT4, IGF1R, GADD45A, GSTA1, MMP3, NR3C1,
SLC27A2, DMAC2L, TNFRSF10B, SQLE, SLC29A1, ALDH2, PRDX2, PRKCD, PPARD, GSTA2, TYMS, GPAM, RPS3A, TNNC1, HSPH1, CDK2, NDUFS1, GSTM1, SIRT1, FADS1, GLUL, IL12B, MTOR, ABCA1, ETFB,
SPHK1, APP, UBB, EPO, CYP1A2, CBS, PTK2, THBS1, GSTA3, CYBB, BDH1, CYP3A4, CREB1, CDKN2A, SERPINH1, CDK1, CCL5, CFTR, ANGPTL4, ATP8B1, CROT, AHR, CYP11A1, PLAT, TOP2A,
SLC7A5, CIDEC, ACOX1, MGST1, PLD1, NPY, MGLL, HSPA1B, TGFB2, CTNNB1, ME1, HSP90B1, DLD, ATP5MG, TMEM97, NCF1, ENC1, CRYAB, HNF4A, ADIPOQ, ADORA2A, ODC1, TIMM23, G0S2, CTSB,
GEM, HMGCS1, CRYAA, CHCHD10, SLC25A4, ACTB, PRDX6, ITGA2, LIPE, OPA1, PMAIP1, ACHE, EIF2AK3, SLC22A1, POR, LHB, ALDH3A2, CBR1, HIBCH, TAGLN, TK1, SLC16A1, BID, COL1A2, GPD1,
FKBP5, EGF, UPP1, BMP4, CAV3, OLR1, VCAN, SLC2A2, COX6A1, ABCC4, PDK4, SLC3A2, GSTA4, EPHX1, NOS1, APOC3, CEBPA, IGFBP3, DMD, HSPD1, SLC38A2, COL18A1, ADA, CLGN, CEBPD,
LDLR, COX7C, NFKB2, ATP5PD, ADAM9, STX3, S100A8, STMN1, CYP2C9, UGCG, ITGB1, ATP5PO, EPHX2, HERPUD1, HK2, UCP1, AGRN, DUSP6, ACAA2, CPT1B, FTH1, FABP1, CMBL, SOX18, SPSB1,
SLC25A5, H2AX, PTEN, DCT, PFKM, ABCC3, TLR4, RRM2, GJA1, STAT1, SESN2, CXCL2, NPPA, GSTO1, NIN, HNRNPH1, PSAT1, ATP1B3, RETSAT, CDKN2C, BAK1, VTN, FABP3, MAOA, VDR,
ALPL, FABP5, PIK3CA, ENPP1, SELE, NDUFB3, SNCA, SERPINB2, IKBKB, RYR2, ASPH, ENO1, ACLY, GHR, IL12A, BACH1, IGFBP2, TH, MAP1B, LAMB3, IDH3A, GSTM3, CHEK1, ATF4, BTG1,
TNS1, COQ8A, GSN, ELOVL6, SELENOP, TSC22D3, FKBP1A, CAV1, AHCY, TFB1M, NDUFS2, TF, CYP17A1, IFRD1, RB1, SERPING1, PTGS1, MSMO1, ABCD3, MTTP, GNAI2, CCL3, SLC40A1, GSS, QDPR,
ATP5ME, SUB1, NDUFV1, ACADL, CDH2, HSPE1, MAP1LC3B, CDKN1C, NR1I3, TFPI2, CASP1, RND1, GCH1, PLAU, ALAS1, SLC1A4, EIF2B4, FRMD6, PDIA3, ESR2, F2, AK4, CRAT, CTSL, CTH,
TPM1, ACACB, GPD2, BCAT1, UQCRFS1, COL6A3, RBL1, FDFT1, NR4A1, MT1A, MMP10, COX4I1, ALOX5, NDUFS3, NDUFS8, FABP7, ADRB2, SHC1, LOX, KDR, PRNP, SPARC, BIRC3, EDNRA, CREBBP,
SDC2, JUND, AKR1B10, LGALS3, YWHAZ, SLC1A5, PPP1R2, H2BC5, HEXA, GSTM2, PRKCA, POU5F1, PTX3, GSTT1, TGFBR2, RACGAP1, ACTA1, ARG1, MAFF, NRF1, LCAT, RGS2, CD40, RUNX2, MAP2K1,
ATP5MC3, COX7B, RBP4, CA2, PRKCB, HSPA8, CFD, CHAT, DBI, HEXB, FKBP4, TDG, COX6C, APAF1, ERRFI1, MSH6, REEP6, OAS1, SOS1, UBC, CHAC1, ATXN3, CFL1, PRKCI, ARNT,
ADRB1, APOA1, GDF15, EIF2A, JAK2, TYRP1, CHUK, STIP1, GADD45B, SMAD7, ASS1, ETFDH, APOM, ELOVL3, BIRC2, KEAP1, SLC1A1, PECAM1, PCK2, FGF2, ATP5F1E, CFLAR, RNASEH2A, KLF5, EI24,
SNX10, HEPH, UGP2, DIS3, SRXN1, VGF, FBXO30, MMUT, HAMP, IGFBP4, HSPA2, SKP2, AFP, KCNH2, TCF7L2, MYO5A, FLNB, DKK1, TFAP2A, SFXN1, GSTT2, DDX17, BRCA1, DRD1, NFIL3,
HSPB6, ST3GAL1, IDH1, NDRG1, SOCS3, NCF2, S100B, CACNA2D1, HSD17B12, GK, UQCRC1, SLCO4A1, MT3, KIFC2, JAK1, SLC5A3, MAP3K5, GAP43, BRCA2, ACSL6, PPP1R14C, CXCR4, F3, ATP5F1B, TFF1,
SORBS1, GPC1, PDHA1, RFC5, HRK, LIPA, IVD, ACO2, E2F1, CACNA1C, PHF3, KRAS, NDUFB7, MRE11, APLN, NIBAN1, PKDCC, SLC11A2, PALLD, NBN, ANXA3, CYP26A1, SLC25A10, CCNG2, ATP1A1,
NDUFA9, GLA, MAPK9, BGN, OPRK1, CYP24A1, FADS2, S100A6, PRKACA, PDK2, NPC2, EPOR, AXIN2, CYP2B6, FGB, SMAD2, CKB, NDUFB5, SLC6A11, FKBP8, MRPL16, ROCK2, TMSB4X, HES1, CREM,
HMGB2, PLIN2, AIF1, ITIH3, ANGPT2, KIF15, ATF2, HSPA4, BNIP1, NDUFB9, NDUFA6, MRPL4, AIFM1, MGP, OCLN, TNFAIP2, TUBA4A, CXCL12, FTL, DNAJB9, NR1H3, ITPR1, FDXR, TNFRSF21, NRP1,
FGA, NAMPT, DHCR7, CSRNP2, ACYP1, MT1M, CCDC88A, LMNA, HPGD, MT1G, MYO1B, ACSL5, EIF2S1, DIO2, TRADD, DEPP1, PRKAA2, ZFP36, HAX1, HNRNPH3, PHLDA1, MT1E, SNAI2, KYNU, HADHB,
POLA1, WIPI1, AKAP9, BGLAP, NCOA3, PEBP1, NUCB2, COXFA4, MTA1, YPEL2, AQP1, FLT1, RAF1, MALAT1, PPARGC1B, AQP3, MT2A, OGDH, ASAH1, SERPINF1, POSTN, PSMC5, ATR, TUBB2A, ADD3,
EZH1, MPP7, ABCB4, TNK2, IPO8, ZNF552, POMC, BMAL1, PAPSS2, NR1H4, INHBB, DHFR, PAH, HIPK2, PPP2CA, H2AZ2, ADNP, LRIG3, TOMM70, ZCCHC7, PIP5K1B, EGR2, TJP1, SERPINE2, TFPI,
SRC, ADIPOR1, NFATC2, PLSCR4, CA4, PLEKHA5, GSTK1, PNPLA2, SLC22A2, CRP, ATP7A, XPA, RNASE4, RASD1, CXCL1, MKI67, PFKP, CD302, TUBB6, GHRL, KLHL24, CASP2, HSPA9, ADIPOR2, CYB5R3,
AGTR2, SLC29A3, HSD11B1, PDGFB, ATP5PF, FAIM, SPRY1, FGF1, JUNB, DECR1, TNFSF11, HADHA, EGR3, CDO1, CIRBP, ALDH1A2, ACAT1, IL18, SULT1A1, PON1, PRKCE, MRAP, IDH3B, SLC26A1, CLIP4,
ASRGL1, MAOB, RAD51, NDRG2, TNFRSF11B, OPRD1, HELLS, HSD11B2, GPX2, LPCAT3, SFXN4, NDUFS5, SMTN, MAP3K4, RARA, TAP1, ITGA5, NES, PROM1, ID3, NRIP1, NREP, RAC1, LBP, KNG1,
RBL2, LGR5, FAM162A, TNKS, TGFA, BCHE, PIR, ALDH6A1, DHRS3, KIF23, AOX1, ISG15, MCL1, MYCN, TFR2, PON2, MVD, MAP2K2, F10, ID1, PGM2L1, CHD2, NDUFA3, PRKAB2, IER3,
VWF, NEFM, LBR, IFIT1, EFR3A, AAMP, COX19, CPT2, ITGAM, EPCAM, KRT8, PSEN1, RPL32, NDUFA5, SLC25A13, MMP11, UCK2, PRKCQ, FAM107A, ANXA1, RELB, PDIA4, GAL, WEE1, PFKFB3,
PRKCZ, LMNB1, AUH, DAG1, S100A13, GALM, AKAP1, RAB4A, CYP3A5, RAN, EDNRB, INSIG1, SEMA3G, CHEK2, IL1RN, TSFM, SDHB, MMP7, MYL1, SLC6A12, PSMA7, GABARAPL1, CADPS2, CENPU, COX6B1,
TAT, MME, PDIA6, FKBP1B, CALB2, LBH, CHGA, N4BP2L1, HILPDA, NUDT1, HMGCL, ABCC5, ATP7B, IL11, EN1, SLC25A3, UBE2D2, CD151, SLC26A2, RNF183, GPR27, SQOR, SGK1, HAVCR1, ACO1,
IRS2, TTR, UBE2D3, GLB1, LIMA1, AKR1B1, MYLK, CLDN1, SAT1, AKR1C2, IL6ST, EEF1A1, PKLR, RBP1, CACNA1A, ATP5F1D, ARRB1, TCF3, P2RX4, HACL1, RPL7L1, IGFBP1, MCMBP, HGF, BTG2,
MGMT, BBOX1, DPYSL4, PDK1, DFFB, LRRFIP1, UCHL1, MAP2K6, MYD88, CX3CL1, ARID1A, NME4, ID2, DCN, C6orf52, RBIS, GPT, UGT1A6, ATM, HFE, RIOK3, CACYBP, RBBP8, DLC1, HSDL2,
ATAD2, RET, FBLN2, CCPG1, PTGES, SLC37A2, DRD2, ULBP2, HLA-F, PPP2R3C, SCARB1, KRT19, BUB1B, PSMB6, GSDME, AK3, RHOU, SP3, SYK, GPSM2, SERPINA6, LGALS8, TPI1, TNFAIP6, ABCG5,
VLDLR, KIF20A, DHCR24, DUSP8, MXI1, E2F3, DSC2, FADS3, CSF2, PLK1, TNC, CDKN3, KDM7A, RMND1, HS2ST1, TMEM64, ORC2, FOSL1, NPC1, CDK7, ATP2B4, MKNK2, ACAA1, HSF1, OGA,
MAP4K4, THRSP, SCARB2, THBS2, GLIPR1, CYP7A1, PLK2, SMPD1, HPN, CHPT1, EIF1, CDCA7, EHHADH, NDUFB11, NEFH, SLC6A4, S100A2, SSBP4, SKA2, IFNA1, IFI27L1, ERO1A, ALDH5A1, DNAJA2, LIPG,
ATP5MC1, SUCLG1, HIGD1A, LIF, NCOA1, BHLHE40, COX5B, LAMB1, DCK, KRT7, FZD2, ARL6IP5, CS, SRGN, ALDOA, KCNG1, NDUFC1, PTPMT1, SLC23A2, ENDOG, PRODH, TP73, FAM13B, STAT2, SHMT1,
GPAT3, DDX52, BSG, SRSF4, CDK8, PLN, PGR, SLCO2A1, LAMC1, SORL1, TP53INP1, EIF4A2, FAH, BLM, ENTPD5, PAK1, LGALS1, UGT2B17, FDPS, NOCT, ZMYM2, PPP1R13L, CRYZ, GAS1, CUEDC2,
B4GALT2, SYTL5, TENT5B, RILPL2, THRA
